Module: enriched for TF motif PAX3 (M179)
Species: Homo sapiens
Database: Blood transcription modules (Li and others, 2014)

Genes (10):
- BMI1 (BMI1 proto-oncogene, polycomb ring finger)
- CASP8AP2 (caspase 8 associated protein 2)
- NUP54 (nucleoporin 54)
- PMS1 (PMS1 homolog 1, mismatch repair system component)
- PURA (purine rich element binding protein A)
- RANBP6 (RAN binding protein 6)
- SHLD2 (shieldin complex subunit 2)
- TNFAIP8 (TNF alpha induced protein 8)
- TRMT11 (tRNA methyltransferase 11)
- USP1 (ubiquitin specific peptidase 1)
